Rare Diseases GeneRIF Gene Lists
Organism: Homo sapiens
Source: Enrichr
Each entry lists genes associated with a disease.

## Selenium poisoning
Genes: RELA, CASP3, HPRT1, TP53, MAPK14

## Severe congenital neutropenia autosomal dominant
Genes: HAX1, CSF3R, SRP54, TCIRG1, ELANE

## Short stature mental retardation eye anomalies
Genes: FAM111A, MIR17HG, CDK5RAP2, B3GLCT, DYRK1A, MKS1

## Short stature webbed neck heart disease
Genes: MAP2K2, RIT1, SRY, PTPN11, SHOC2

## Sitosterolemia
Genes: ABCG8, NPC1L1, ABCG5, ABCG2, LDLR

## Small cell lung cancer childhood
Genes: MYCN, PBRM1, STMN1, ORMDL3, DPYSL3, BRD7, ASCL1, ALK

## Split hand split foot malformation autosomal recessive
Genes: WNT10B, DLX5, DLX6, MAP3K20, DYNC1I1

## Split hand/foot malformation X-linked
Genes: WNT10B, DLX5, DLX6, DYNC1I1, TP63

## Spondylocostal dysostosis 1
Genes: LFNG, MESP2, HES7, COG1, TBX6, DLL3

## Spondylocostal dysostosis 2
Genes: MESP2, PAX9, MMAA, PAX1, TBX6

## Spondylocostal dysostosis 3
Genes: MESP2, HES7, COG1, TBX6, DLL3

## Spondylothoracic dysostosis
Genes: MESP2, HES7, PAX9, BMPER, PAX1, TBX6

## Sporotrichosis
Genes: TGFB1, TLR2, IL10, IFNG, TLR4

## Sterility due to immotile flagella
Genes: SEPTIN12, ODAD1, DNAAF1, RABL2B, ZMYND10, ODF1

## Strongyloidiasis
Genes: TGFB1, IL5, IL10, CCL11, IL37, IL27, IFNG, HMOX1

## Stuart factor deficiency congenital
Genes: F7, MSR1, F10, RFX6, NPTX2, PNLIP

## Sturge-Weber syndrome
Genes: RET, RASA1, GNAQ, VHL, FN1, SDHD, CYP1B1, SDHB

## Subaortic stenosis short stature syndrome
Genes: PTPN1, RIT1, PTPN11, KRAS, RAF1

## Fryns syndrome
Genes: MED12, SUSD4, PIGN, UPF3B, ZDHHC9, MED13L, DISP1

## Atypical lipodystrophy
Genes: LMNA, PSMB8, POLD1, CAV1, ZMPSTE24

## Synovial Chondromatosis
Genes: IDH1, TGFB3, SMO, PTCH1, ENG, CD44

## Synovitis acne pustulosis hyperostosis osteitis
Genes: PSTPIP2, PTPN22, NOD2, LPIN2, CDKAL1

## Syringocystadenoma papilliferum
Genes: KRT5, KIT, KRT15, NES, BRAF, KRAS, GATA3, SOX10

## Systemic candidiasis
Genes: CLEC7A, CXCR1, CX3CR1, WASL, HAMP

## T-Lymphocytopenia
Genes: IL7, G6PC3, CORO1A, RAG1, ITK

## T-cell lymphoma 1A
Genes: TCL1A, CDKN1A, MECOM, MIR484, XAGE1B, CD3G, NR3C1, S100A8

## Taurodontism
Genes: GREM2, COL1A2, EDA, COL1A1, DLX3, WNT10A, WNT7A

## Thai symphalangism syndrome
Genes: NOG, FGFR1, ROR2, FGFR2, GLI3, TP63

## Thrombocytopenia 2
Genes: ANKRD26, THPO, ERBB2, MYH9, RUNX1, WAS, IGF1R

## Trichoepithelioma multiple familial 1
Genes: MAP2K4, CYLD, PLAG1, PTCH1, IKBKG, HIF1A, MTOR

## Trichoepithelioma multiple familial 2
Genes: MAP2K4, CYLD, PLAG1, MYB, PTCH1

## Trichorhinophalangeal syndrome type 1
Genes: TBL1XR1, MIR222, MIR221, TRPS1, SACS, SHOX, ESR1, GH1

## Trichorhinophalangeal syndrome type 2
Genes: TBL1XR1, TRPS1, SACS, SHOX, CSMD3, GH1

## Trichothiodystrophy photosensitive
Genes: ERCC2, MPLKIP, GTF2H4, GTF2E2, RNF113A

## Trisomy 2 mosaicism
Genes: ASXL1, SYCP3, ERBB2, NDNF, DEL17Q12, RPA1, GATA1

## Tyrosinemia type 1
Genes: GSTZ1, EPCAM, TAT, HPD, FAH, NFE2L2

## Tyrosinemia type 2
Genes: GSTZ1, EPCAM, TAT, HPD, FAH, NFE2L2

## Tyrosinemia type 3
Genes: GSTZ1, EPCAM, TAT, HPD, FAH, NFE2L2

## Ulnar-mammary syndrome
Genes: TGFB1, TBX2, JUN, MIR17HG, TBX3

## Uniparental disomy paternal chromosome 14
Genes: RTL1, FOXG1, MEG3, DIO3, DLK1

